Organism: Canis lupus familiaris
Source: Gene Ontology annotations
Aspect: biological process
Evidence codes: IEA electronic annotation

Genes annotated directly: involved in, IEA (5):
ACTN2, EHD1, EIPR1, PLA2G4E, SORL1

Further genes annotated to more specific terms (1):
- AKAP5 (A-kinase anchoring protein 5)

GO term: positive regulation of endocytic recycling
Any process that activates or increases the frequency, rate or extent of endocytic recycling.
Identifier: GO:2001137
Parent terms: is a positive regulation of intracellular transport; is a regulation of endocytic recycling
Regulates: positively regulates endocytic recycling
Child terms with annotated genes: positive regulation of endosome to plasma membrane protein transport (1)
